Gene list: POLR2A_liver_mm9_1 (part 1 of 3)
Species: Mus musculus (genes given as human orthologs)
Database: Harmonizome dataset ENCODE Transcription Factor Binding Site Profiles
Set type: transcription factor binding site profile
Association: gene-transcription factor binding site profile associations by binding of transcription factor near transcription start site of gene in cell line
Measurement: transcription factor DNA-binding by ChIP-seq

Genes (7466):
RAB3IL1, HMG20A, NCKAP1L, ACSL5, SEPTIN2, LDHD, CRELD1, PANK1, COX7C, RPL22L1, PGRMC2, MEGF9, MAML1, ANAPC1, NDUFB10, GADD45B, CPSF1, IVNS1ABP, SLC3A2, CLDN12, CFAP57, B3GALNT2, SUOX, SLC25A15, ING2,
FTCD, MCM3AP, QDPR, POMT2, ELMO3, EEF1B2, SNAPC1, VEZT, ATP6V1G2, LRRFIP2, PIP4K2C, ZFP36, FAM219A, PM20D1, FBXO46, ASPH, RNF31, APEX1, GRK4, SNX4, AKR1C4, MAF, ANTXR2, SNORA41, GCLC,
STK25, TMEM106B, PKN2, KCTD20, ATP6V1B2, OSTC, MTARC2, LRP6, GCGR, FMR1, POLRMT, SCAF4, HINT2, TSG101, SIKE1, PLIN5, RPRD1A, RAD23B, BNIP1, RRP15, RNF185, HIGD2A, ERMP1, APPL2, BPTF,
CLMB, PLK3, PIERCE2, PMVK, MACIR, CDC26, KLHDC3, PDCD10, PPARA, LIMS2, EXOSC5, ETNPPL, NRARP, BTD, RPP21, STARD3, NFKBIL1, NFKB2, RBM47, ARSG, PDZD11, PABPC1, ZNF112, CNOT11, SNHG8,
FRYL, BET1, DNAJC14, TLCD3A, DARS1, NANS, PAIP2B, CRIP2, PNRC2, RNASE4, YARS2, NFATC2IP, HABP4, AGAP3, TP53BP2, TTPA, MTCH1, RARB, SNAP47, OGFR, MRPS17, TUBA1C, SLC39A8, TMED4, TOR1AIP2,
PI4KA, HSPA9, ITIH3, RDH14, TBC1D10A, DPAGT1, CPPED1, GOLGA2, SHLD2, ZDHHC9, SLC6A9, SNU13, AGBL5, LUC7L, VEZF1, CAMK2D, TSC22D4, PLEKHJ1, SNORD42B, AZI2, DNAJB6, ANKRD27, ZFP2, SYNGR2, HIPK1,
YWHAG, FANCL, C2orf76, HHEX, GPATCH2L, MIEF2, TMTC4, RPS10, TMEM11, PC, MRPL33, CD40, YWHAQ, RGS2, NMNAT1, ANKHD1, MRFAP1, ECM1, NR2F6, PCSK9, UHRF2, SLAIN2, BACC1, DEXI, ZNF768,
SLC1A4, WDSUB1, BAMBI, ERBB3, NDUFA10, WDR45, APOC2, DNAI7, TNRC6A, EIF3B, G3BP1, TUBD1, PSPC1, SNF8, GLYR1, COA5, ACBD4, C11orf91, MRPS2, SYAP1, GOLGA5, PI4K2B, LRRC61, ADPRM, TMEM97,
IRF7, RMND1, MALAT1, GSTT1, SCO2, SENP5, TXNDC17, FNIP1, NFKBIB, TNPO1, RNF20, PUS7, PIGF, RIC1, TIPIN, PAIP1, ZNF174, UBA52, MECP2, EIF4A1, LAPTM4B, ZZZ3, IMMT, PSMA2, PSMB5,
RPL38, COX15, HSPD1, LSM14A, TTPAL, SRRM1, TKFC, TMEM205, TMEM50A, KMT5C, NKTR, RIOK2, HYLS1, TKT, APOC4, NR2C2AP, PRODH2, CLK2, SNX18, REL, PRKAB1, PPP1R15A, MCCC2, PRPF6, MCRIP2,
TSHZ1, SKP1, AVL9, ATXN7L1, FDXR, LTA4H, ZNF446, NDUFA3, CGNL1, NCBP1, ATP11B, HAL, P4HA1, WWTR1, LIMD1, RBM28, TMEM268, ARL5B, PIGS, CEBPA, FARS2, ZNF280D, SEMA6A, CIB1, JCAD,
PIH1D1, GSTO1, FAM187B, SLC39A10, RICTOR, FGFR3, BOLA2, CISD1, SRD5A1, ARHGEF18, SLC16A10, SERPINF2, SNORD52, FPGT, NOA1, GAN, NOSIP, KLHL24, MRPS27, PDAP1, SNORD73B, RIC8B, ARID1A, NR3C2, LLGL2,
PLAGL1, CD320, GHR, FBXW7, MAOB, ERCC4, HADH, PPP1R14A, DVL2, NCSTN, FBXO43, POLDIP3, HDAC5, RNF146, TIMM10B, VWCE, EIF4ENIF1, SOWAHB, LYSMD3, PPTC7, ATG2A, TGM2, ZNF513, RPS23, ECE1,
RBBP7, CILK1, ARPC4, MGLL, WASL, DGKZ, TOMM70, HNRNPK, NAB2, FAM162A, PSME3IP1, CWC25, RAB3A, GGA3, SMCR8, PACC1, CTNND1, DGKQ, EIF3J, PCED1B, GLS2, ZER1, IGFALS, GPD1, PITHD1,
CTSH, TMEM260, ZNF346, SYVN1, ARID2, ZSWIM4, ZCCHC7, HYPK, ACTMAP, TLE1, FBXL5, CRY2, PSMA1, ERRFI1, CLHC1, BAAT, NUFIP2, DDX50, NOD1, SNX13, RPL37, GNAI2, SF3A2, KYNU, FAM47E,
XIAP, SENP3, DYNLT4, LYN, MIER1, KLHDC1, ETFBKMT, CLPTM1, GRB7, FBXL8, TOMM40L, HOOK1, ADI1, SHC1, BTBD6, TAOK2, SLC2A1, RPL31, CSRP1, CLEC2D, CDK2AP2, MIS12, SLC43A3, COMMD3, TUBB4B,
SPRED3, RNASEH1, GON7, C19orf53, DOLPP1, ITPA, GRSF1, ATP5MC3, PDCL3, CABIN1, CCS, MOB1B, ABCC3, NAA30, RAB14, CD47, AP1G1, NAPG, ANP32E, MYNN, ZYX, SNED1, DNM3OS, TIMMDC1, GTF2IRD2,
RAF1, MRPS6, NDUFS4, BAG5, METTL21A, PSMA5, DRG1, FBXW4, ROGDI, NUDCD1, MYC, ABHD15, CRYZL1, SLC25A23, MRS2, UBR4, RANBP10, PSMD8, MMAB, TJP1, MTIF3, ZBTB21, RUSF1, DDX19A, IQCB1,
PPP3R1, TMEM147, PORCN, ERAL1, CXCL1, COQ10A, VMAC, CLIP1, TAF6, HSP90B1, ELP5, SHISA5, KDM7A, ARGLU1, ELOVL5, INSR, EGFR, OGT, CLCN2, HES1, S100A13, LARP1B, CFAP100, SIAH2, POLR1G,
TOR1B, HERC4, RAB8B, MOAP1, SLC7A2, H4C16, CTDSP1, UBE4A, SMG6, NPB, MAP3K14, DMPK, CLTA, RMND5A, RASSF3, SEC23IP, PRRC2C, RBP1, MORC3, H2AC4, NUP214, SMC1A, PLAGL2, HTRA2, RPL4,
H4C6, USP36, SLC25A20, PAFAH1B2, ZFR2, CNTROB, ZBTB45, BCL2L11, ACKR5, SYNGR4, RPL13, CPM, TUFM, KCTD5, H4C11, RNASET2, SLC40A1, ANXA6, BRD10, JMJD7, SQSTM1, DBF4, RAD23A, CHCHD2, C2orf72,
ANTKMT, CBX2, CPLANE1, GPX1, LNPEP, TIMM17B, HSPH1, M6PR, SH3BP2, EEA1, SMARCAL1, POLR2F, RPS15A, CAND1, CLMN, FITM2, PDIA6, SUPT5H, AP2B1, CASTOR1, CYP51A1, PLA2G12B, SERTAD1, AGGF1, SEPTIN10,
JOSD1, H2BC14, PLRG1, BCL3, EIF3C, ASNSD1, ANKRD11, ORMDL1, RASD1, IGF2R, SLC5A3, NAXD, ARMC1, PRPF39, CIAO1, MCFD2, JOSD2, KANSL1L, SLC29A1, NSDHL, ARHGEF1, LPGAT1, TBC1D17, PFKM, FBXW2,
HYKK, TRAF7, SBNO2, PGK1, FOS, TPT1, H4C9, SLC9A8, MTDH, SLC25A16, TRAPPC11, TRIM26, ARK2N, PTPRA, DERA, GOLGA3, NSUN3, MMP15, IVD, FBXO3, MEA1, OSER1, MAP2K5, SPG7, PVR,
HSPB1, LDLRAD3, INCA1, COMMD7, SRPRA, MAPKAPK2, EPHX1, LPCAT3, COQ10B, TMBIM4, TWF2, MAT2A, FAM241A, KITLG, HACD3, ATP5F1A, GATA2, CHFR, SOCS1, ATP6AP2, SUN2, CA8, RREB1, ATP6V1A, TESK2,
HSDL2, CRADD, PDLIM7, TMED7, MAPK6, MCOLN1, YWHAE, PPP1R16B, UTP23, FABP5, FBH1, ATP1B3, DENND4C, SRP68, SGPL1, MVD, NABP2, RPAIN, TLE5, RMP64, PTPRG, AVPI1, ACP6, MAP2K4, DNAJC8,
SRSF4, DDX25, CRY1, FXYD1, RNU11, PLPP1, CMTM3, SMARCA4, MDFIC, CHMP1B, P3H1, SPPL2A, EEPD1, B4GALNT1, NQO2, MDH1, COG4, HGSNAT, RIOX2, FOXRED1, SLC25A25, TMEM140, PIGN, CSE1L, FAM204A,
RIMOC1, CYB5A, FBXL13, HAAO, FASN, SH3RF1, TMEM69, SPATA2, LRAT, GTPBP2, GLRX, PARP14, RCL1, BCO1, IFNGR1, SERP1, CEBPZ, C11orf58, YPEL3, IDH3A, SMARCD1, MTRR, RGS1, ARL6IP6, MGME1,
BID, ITPKC, SLC37A4, SPP2, HTT, KCNC3, UBAP2L, DEPP1, OR8K3, APMAP, PTPMT1, UGT2B28, CREBRF, LGMN, ATXN2, BOLA3, ECE2, SLC10A1, SPPL2B, ZNF148, ARSB, ISY1, DGLUCY, PPP4R3B, PDF,
RBM5, GUK1, IDI1, FAM133B, RNF168, AGPAT2, LIMS1, CD160, SON, SFT2D1, IDH3B, RAB8A, JUNB, PMPCA, ATP7B, AXIN1, XPA, STKLD1, AQR, GJB2, CALM1, GOLGA7, DNAJB4, JMJD6, ZNF205,
KPNA2, TIMM23, CCNI, LSM4, FEM1B, RAB20, UPF2, TBCK, S1PR1, RSPRY1, TSKU, GRB2, CDKN2C, FMNL2, TMEM141, ZNF276, ECHDC2, PIGX, SNORD33, C2orf42, CPNE1, AFG3L1P, MANEA, KCTD18, C6orf47,
CBX3, DUSP16, NAPA, H2AC12, PIK3C3, TMEM175, SYF2, DHFR, ACADM, FARP2, FGGY, ZC3H12A, ZDHHC16, P2RY1, DUSP23, RNF38, BCL2L2, TPRKB, XDH, DCUN1D2, HRG, RAP1GDS1, CLDN3, NDUFC1, LRRC42,
MACROD1, GALNT11, C14orf93, BRWD3, BET1L, GAPVD1, ABCA1, NEK7, CSNK2A1, ZFAND1, MSL1, ATPSCKMT, ARHGAP10, PTGR3, CSTF2T, ELOVL6, ITSN2, KLF3, UXS1, EPOP, PDPR, VAV2, NAGA, SHOC2, H2BC21,
IRF6, MAP4, PTER, RAB21, CMC2, KEAP1, EEF1A1, ESD, INTS8, EED, RIOK1, USP42, G3BP2, EZR, RNF166, PTK2, SCRN3, KLHDC8B, KSR1, ZDHHC17, GREM2, ACTR6, ZFC3H1, CAPN7, C18orf32,
FUNDC2, PAXBP1, AIP, PHF12, THRAP3, GLMN, ROPN1L, EIF1, SCFD1, TENT5C, KMT2B, ABHD4, RBX1, ATF7IP, NADK2, CHP1, CA3, MRPL10, CFLAR, CCZ1, CYTH3, FDFT1, H3C2, SNAPIN, ACTR1A,
ATP6V1E1, L2HGDH, EIF4B, URGCP, VPS26B, RPL41, EIF2B3, XYLT2, POC5, OTUD5, ATP5MK, SNORA52, PPIF, ATAD2B, BOD1, SH3BGRL, COX4I1, CPSF4, KPNB1, FBXO28, NSUN4, PPP1CB, NLRX1, ARIH2, KBTBD2,
RBSN, SUFU, PCYT1A, ALAD, ARL3, KLF15, NMRK1, NFRKB, OSGEP, NEK3, ACSL3, HERC6, TNFRSF1B, MYBL1, YIF1B, CHPF2, UROS, RAB5A, ABHD5, COMMD1, ZBTB7B, ANKRD52, POLR3GL, NTHL1, DNM1L,
TRIM27, RNFT1, SFXN5, MOGS, REST, CEACAM1, YLPM1, ZSWIM8, PRRC1, DGAT1, BMP2K, IGF1, PRR13, PCNT, TOR1AIP1, ELP6, PHF7, SLC43A2, HSD17B11, TCEANC, CANX, TMEM126A, DENND5A, TMEM198B, ZFAND3,
THOC5, DTX2, ILKAP, CEP70, NHLRC2, GRN, MMADHC, TBPL1, AKT1S1, PHF20L1, ZCRB1, MEX3B, FAM20B, STARD10, CCDC93, PDZD8, PRKRIP1, NISCH, SRSF10, METTL2A, RAB11FIP1, FADS1, ENPP1, NUMA1, CYTH2,
RFESD, SETD1B, ORM1, ZFR, FHIT, ZSCAN21, LMAN1, RRAS, INTS6, ZEB1, PTBP1, CCAR1, SNRNP48, ANGPTL4, HYAL1, SELENOH, ABHD14A, TTC33, TMEM86A, P2RX4, RBBP5, TYMP, CIC, BCLAF3, RGN,
GLCCI1, ACAA2, CBS, CNEP1R1, TMT1A, MAP4K3, EPG5, FBXW5, CCDC62, ISCA1, MCTS1, PPIB, ACTN1, C1orf52, PHF5A, LYPLA2, PRDM9, KLHL17, PPCDC, METTL6, KANSL3, ALDH16A1, SCARNA13, HDHD5, GEMIN2,
ABCB4, GNAQ, TMEM14C, AP3M1, TNRC6C, ZNF726, EIF2B1, PIGU, INTS2, MED17, FARSB, METAP2, CRIM1, INTS5, RANBP3, PLD2, LSR, ZNF281, SETD7, DNASE1L1, SESN1, TOGARAM1, SLC7A5, PEX7, ZNF277,
KTI12, YPEL2, CCDC85B, ZNF592, TNFRSF12A, LIPG, BACH1, TRMT2B, ADAP2, OSTM1, SLC49A3, ATG4C, ZC3H8, GALC, SNAPC5, GOSR2, VPS25, SLC30A6, ITFG2, IKBKB, THUMPD1, TCP1, MTR, WDR25, ESYT2,
NOL9, KIF1B, G0S2, TMEM186, NHERF1, EIF2AK3, AACS, ARCN1, ATXN7L3, ETNK1, PLEKHG3, TLCD1, RNF139, ENG, H2AC11, C9orf40, REEP6, FBXL20, MEF2A, CCNG2, SNHG12, NT5C3B, KAT2A, RHBDD3, MX2,
RAC3, RBM39, QTGAL, CLEC4G, RNF24, ARMC7, TJP3, AAGAB, TMBIM6, KLF11, TSPAN33, SIRT1, PDIK1L, USP6NL, RECQL4, PXYLP1, GCA, MRPL2, KHDC4, PLPBP, ELOA, MPC1, PEX6, SELENOT, ALG3,
ZFYVE19, TIMELESS, ARID5A, TRIM62, CCDC50, DKC1, COPS5, ANPEP, WDR82, MARCHF5, GLA, PRKAG2, CBX1, FGFR1OP2, LPP, NELFE, DNPEP, PTPN11, SMARCD2, GTF2B, SP4, RNASEK, TMEM135, TEX261, POLB,
PRKAR1A, KAT5, PPP2R5A, ZNF710, COQ2, ATF6, CRP, GABPB2, ST3GAL3, BCL2L13, SNORA24, TMED10, GEMIN7, ABCG1, UQCRFS1, PIGP, DPM3, RRP8, FANCE, HEATR6, GPD1L, POLR2L, GATA6, MOB1A, TXNRD2,
TAGAP, ADCY9, CHIC2, CYP3A5, ISCA2, HJV, IARS1, GPT2, USP27X, BIRC2, TAF4, APEH, HIPK3, CPN1, ZNRD2, RBPMS2, NUDT7, MFSD1, SCAND1, PEX26, RNF39, GPHN, MTCP1, PRDM2, WDR75,
ATG10, PPP1R12A, PPME1, MRM3, TXLNA, TGOLN2, GALE, NOP53, TNIP2, MICOS10, VPS35, PSME2, RPL18, RPA3, HEXIM2, IP6K2, VBP1, HSPA14, MRPS21, FCSK, USP38, ALDH4A1, PPIL3, RNF170, CLDN1,
GLUD1, MB21D2, TTLL13, TMEM192, FYTTD1, NR6A1, SRRM2, HIBADH, AGPAT4, SDC1, SETD4, TMEM37, ZNF442, SPTLC2, NACA, PRKDC, ACLY, ATF1, TAF13, BHMT2, TSLIG2, MINDY2, TCEAL8, TUBB2A, BCL7B,
ARHGAP31, IQCJ-SCHIP1, H2AC21, UBA2, NCOA2, SMAD1, ATP2B1, HECTD3, TSACC, RPL21, ANGPTL3, DCBLD1, PPP1R12C, SLC16A1, ATP5MC1, IER2, MYO9A, RAB40C, SLC5A6, AMN1, PPM1D, SLC44A1, ALDH7A1, GOLGA1, EBP,
DLG1, DRG2, STT3B, CIPC, ITGAV, KLF9, SLC17A9, MAP2K3, FNBP1L, NDRG2, RBAK, PRCP, NMNAT3, NOP10, C1orf35, ABCG5, PGRMC1, CCDC87, IGSF5, EAF1, HNRNPH3, TIMP2, ONECUT1, MIR16-2, BCKDK,
EEF1AKMT1, PLIN3, EXOSC6, DPM2, DNA2, HDLBP, TOMM6, ACY1, COPZ2, TBC1D12, SUPT16H, IFT25, IFT88, WASHC3, CCDC92, GRPEL1, SLC25A44, UBXN8, SALL1, SLC25A42, NAA25, MTCH2, DERL1, GPR155, DHX36,
ATXN1, SELENOM, PLEKHG6, POLG, CES3, PIK3AP1, CYREN, RPP14, DDX55, RAB33B, CP, MMP14, RILP, NEMF, KLHL20, NFX1, SOCS2, CABYR, LSM3, PAFAH1B1, TOP3B, THOC2, PARP10, SARM1, TSPYL2,
AREL1, BIVM, PCMT1, TRMT11, MTHFSD, CYP2U1, ATP5MJ, PPIH, ZNF395, HNRNPH1, BKGD, RPS6KC1, CCDC107, FRAT1, CSNK1G3, CEP295, CNP, PXMP4, TCAIM, SMIM13, NDUFAF7, PSEN1, LPIN2, ARF6, CUL4A,
SUMO1, COG8, CCM2, SETD5, NLK, ASB1, PRDX4, MIR191, GPRASP1, HSPBAP1, EDC3, POLI, FBXW11, UBE3A, DDX56, TARDBP, TTC32, CFHR2, PKM, STK38, EDF1, PARVA, LRATD2, ZNF267, VPS37A,
SEC24C, ALG1, MAP3K6, MXD4, FAS, BRWD1, SNX6, CDCA3, RPS6, NRDC, HS3ST6, MCM7, TP53INP2, POLR3D, NGFR, DRC8, TK2, PFDN6, ATG2B, WASHC4, ID1, MXD1, MEFV, SNHG5, PDCD6IP,
OPA3, GPATCH1, NDUFV2, RIPK4, RIDA, MSANTD2, MAP2K7, APOA2, GTF3C3, RUSC2, PTBP2, ZNF669, HDAC3, SMIM8, NUP88, TSNAXIP1, NOXO1, GSTZ1, PSMC3IP, DSG2, ABHD10, STAT5A, ERG28, ZRANB2, PRUNE1,
CAMKK2, UBE2D3, HSPA4, CTSB, ARPC5L, RPS25, DECR1, PIK3CB, PUM3, TMEM167A, THAP2, SBF2, TPPP, DNAJC16, PEX3, HIC2, PICALM, DYNLRB1, CYP2F1, CAMSAP2, PRKAB2, SSR4, TRMT61B, RRP36, RNF152,
TMEM161A, PRPF18, THRB, MTTP, SLC25A28, BAZ1A, PTCD2, RAB6A, CCN2, MAPKBP1, KLHL25, ZXDC, SYPL1, MYLIP, H2BC7, WDR20, CSNK1A1, PYURF, TSLIG1, RPL7L1, STK11, LEPROT, ATP1A1, FBXO9, STAP2,
RSBN1, IFITM3, TTC38, EHMT1, MPST, PSKH1, USP47, ANAPC4, MRPL40, B4GALT5, INO80B, ALMS1, TCP11L2, DCPS, ATP13A1, FYCO1, SCLT1, CCDC97, LMF1, HSD17B4, NSMCE4A, SERPIND1, QSER1, SNX30, RAD52,
PRKRA, USP39, PARD6B, ABHD17B, ATOSB, GSTM4, PRPSAP1, PRMT9, FBXL9P, SLC35D1, HSPA8, ZHX1, ENOPH1, PDCD7, DACT1, MRPS14, CFAP410, TF, TMEM169, SLFN5, SCAF11, UGP2, POLR1A, CTH, MASP1,
MPG, BUD31, TTC7A, CCND3, EPM2A, CRPPA, SLC6A8, SH3BP5, COP1, SHMT1, BRI3BP, ACAT2, IL6R, EIF4A2, SLC33A2, NEK1, ARRDC1, JUN, KIAA0513, UBE2I, KDM5A, FYN, CYRIA, YES1, SLC9A5,
IBTK, METTL13, TLE4, TSC2, SLC17A1, ZNHIT2, TARS1, AGPAT1, SPICE1, STAT6, LITAF, MBD3, RUMY1, PLTP, ABHD1, ASAP3, NRTN, RELL1, FAM114A1, ADM, KLC1, PRPS1, NINJ1, NBN, CDC37,
CBY1, AK4, TMEM51, TPI1, WDFY3, CNPPD1, CCDC15, TMEM106C, FLCN, TMEM170A, ASB13, BRD3, CDK12, ZNF706, NT5DC3, AP4S1, RGS16, SNORD45C, MRPL42, TMEM278, TDO2, ATP6V0A1, H6PD, ORC3, AFG3L2,
CELF1, ACOT1, ABCA8, CCT2, STK3, TTR, CIAPIN1, S1PR2, SPIN4, UBR7, PRKCD, PLXNA2, POLE, OAZ1, PPARD, CCT6A, SSR1, AHSA1, HMOX1, IDUA, RPS19BP1, PIAS4, POLH, NECAP1, SIL1,
CCDC127, GSTT2, EHMT2, CAGE1, CCNT2, SNRNP35, HM13, PPP1R37, PAICS, DLD, CLP1, RSU1, FAM151B, XAB2, H2BC6, CENPT, BBS10, ZBTB34, GSKIP, PSMD12, BCL10, ABI3, ISG20L2, PPP2R1B, REPS2,
PLLP, RSBN1L, PLEKHA4, ARL6IP1, ANKRD40, ZDHHC14, TMEM131, IMMP2L, NXT1, CYP7A1, DNAJC10, SLX9, TBCCD1, PHF13, RAB24, ADH5, SRGN, COG3, TMEM125, URI1, SNAI1, NUTF2, HIF1A, ACSM1, ZHX2,
CTBP1, NT5E, HSPB6, SLBP, SEPTIN7, SSU72, RAB9A, KBTBD7, NCOA3, TSGA10, CHCHD1, IPO7, XXYLT1, SERPINA6, SLC33A1, MRPL36, TRAF6, DNAJC1, RAB4B, USP1, ATP5PB, MLF2, LHPP, FLNA, HSD17B2,
LENG8, HPCAL1, PPHLN1, H2AZ2, UBAC2, PCBP1, ERBB4, HIP1R, CDC42EP1, NDUFS2, DHRS4, ABCF3, CEP250, IDH1, NAT8, TRAPPC8, MAFF, PHAX, DDX51, CBX8, JUP, UGT2B10, ZBTB25, GPT, RBMS1,
ARF3, DGCR8, NR1D1, DNAJB12, FEM1A, CLU, PRSS8, NRIP1, MRAP, PSMD2, PLBD2, HS1BP3, REPIN1, KAT6A, FYRD1, SEC14L1, MYD88, NANP, TOMM22, BTBD10, SMIM20, GFM2, RAI2, HSPA1L, LSM7,
C15orf40, WDR4, MRPL45, SEBOX, ZNF628, ABCE1, FKBP11, JAK3, BAHCC1, BLOC1S3, CAPNS1, TFE3, ZFHX4, SACM1L, SPRED1, FBXO30, IL17RC, GRAMD1B, SARAF, DYRK2, MCTP2, GPATCH3, FGF11, MED7, CEP85L,
CFB, ZNF878, BAG4, DYNLT1, HNRNPC, TLN1, STOML2, CARD10, PES1, HES6, IRAK2, SEH1L, THUMPD3, MAPK9, PHF8, HGS, RTF1, PIKFYVE, ZNF526, BGN, CSK, SYS1, ZNF8, C2CD2L, RPL35,
ERC1, SRPK2, FANCA, DCAF12, NAA16, RFXANK, USF2, ZNF644, RIPK1, ZNF280C, PPP3CA, HELZ, COX6C, ALG11, HPS5, PDS5A, MARCKSL1, COG1, ARHGEF12, ARAP2, STUB1, SLC66A2, NELFB, TCIRG1, RB1CC1,
ADCK2, ACAD8, SNORA64, SRRT, TASOR, RO60, MIR142, TRPT1, INHBE, TMCC1, EIF1AX, MUS81, H3C1, FABP1, MIOS, CBX4, ZFP1, CA5A, VAMP8, FAM117B, FBXL3, PPIG, SNAP23, MFGE8, JPX,
BCKDHA, ZNF319, KDM1B, AKAP10, PHOSPHO2, MAGI1, VPS33A, MARCHF2, TRIM35, CHTF8, USP4, BSDC1, UBQLN4, LYRM4, UBE2D1, EPHB3, PTCD1, AHCYL1, SEC31A, PHF14, CTDSP2, AQP1, MINPP1, CHSY3, ABCD4,
SPRED2, PKDCC, CDC123, HEXIM1, ANXA7, DTL, ZWILCH, RALBP1, VKORC1, PPP6R3, RNF130, OS9, CALM2, NEAT1, ZMAT5, PPP1R35, DSTYK, TXN, MRPL54, PHLPP2, WDTC1, TSTD2, TUBA4A, ALB, NCOA1,
PLA2R1, SMAD5, ERN1, PLEKHF2, PRRC2A, SAMD8, SLK, PLIN2, C11orf96, NUF2, SELENOW, TFDP2, UBE2F, BPHL, FBXL4, VIM, CEP44, NSA2, TMSB10, LUC7L3, HSPA5, SFSWAP, MCL1, ITSN1, KHK,
TEC, AKR7A2, ECD, CHORDC1, ARMC9, F13B, SNX29, RASL11A, ZMYM3, CCDC159, COL5A2, TBC1D5, EPS8L2, SLC19A1, RPL27A, RPL3, ELL, PSME4, MINK1, SLC35B2, PARP6, KIF13A, ZC3HC1, ZFX, BPGM,
SECISBP2L, PLSCR4, MPND, CD81, RBM10, SLC25A10, TMEM53, KLHDC7A, RPL34, YIPF3, LIN7A, MRPS28, BTF3L4, SFT2D3, SH2B3, DOP1A, MYSM1, TAB1, CXCL12, WDR41, FAM13B, INO80, ZMYND8, CHKB, DIO1,
YME1L1, YPEL5, PRKAG1, LRRC8C, KARS1, CAPZA1, PROS1, GLT8D1, BSG, C1R, TMEM109, SLC35C1, IFT20, RPS15, PRAF2, CLUH, SHMT2, MYL9, FOXJ3, SNORD96A, PRPF4, CTNNA1, RPL17, EIF2D, TTC14,
C11orf71, CCDC28A, DFFA, NAA10, SWAP70, UAP1, PTPRK, FIP1L1, FAM120B, SUGP1, SMG8, TIMM8B, USP29, ETS2, METTL5, TMEM242, DSC2, SLC39A13, SLC6A6, ZFP62, RNF149, PHTF2, FGA, BACE1, CISD2,
DNAI1, DPH6, RILPL2, IKBKG, GAS6, CAPRIN2, MVK, MYO7A, FNDC3B, ATP6V1G1, ZNF235, DNAAF9, CKS2, DIPK2A, MRM2, PPM1K, TDP1, GLS, SSB, BABAM2, GET3, LYRM2, PCBD1, GOLIM4, ZNF438,
VPS13A, SPRTN, EMG1, FES, LRP10, RETSAT, RAP1A, PYGO2, UBE2V2, KMT5A, BCHE, IL1RAP, SLC25A39, GULOP, RASSF6, VWA8, SUCLA2, MFN1, PHF2, GGPS1, CPEB3, ANKRA2, ATP1B1, TRIM24, CAPZA2,
DUSP5, GADD45GIP1, PPP2R3A, RWDD2B, SOX13, DCAF7, XRCC4, RTP4, AAMDC, GTF3C6, CHDH, NPRL3, PALS1, SIMC1, DUSP2, STRAP, COX10, ST7L, RAB2B, ADSS1, MTMR10, GLDC, PEBP1, FAM220A, AKAP9,
SAR1B, CENPV, SMPD1, IPO8, SRF, PCGF6, SIRT2, HNRNPD, EDEM1, VTI1B, ALS2CL, LEMD3, KIF21A, UBR5, GLT1D1, PEX13, DOP1B, SARS2, PBX1, UBL5, CHM, SKI, GPLD1, REPS1, MSH2,
FDPS, KNTC1, LY6E, VPS37C, SNHG7, SLC35F5, GINM1, NIT2, CLCN6, STIM2, PPIL4, EHHADH, USPL1, SIRPA, APOB, MCUR1, MOSPD3, UBE2K, ATP5MG, NKIRAS2, DDX42, BLTP3A, NARF, PCNP, USP16,
GSTA3, UTP20, HACD2, GOLPH3, COLGALT1, HINT1, RMI1, JTB, NOP16, MIMS1, UROD, PIM3, SEC23B, SNRNP40, AIFM2, ALS2, RPL7A, RPSA, RBFOX2, MLXIPL, HS3ST3B1, FURIN, G6PC1, SNHG4, NR2C2,
RNF167, CARD19, TMED3, METTL9, SETD3, GPN2, FNTA, PPP6C, ZNF444, C2orf68, HERPUD2, NOTUM, ROCK1, FAM193B, PLCB1, MGAT1, SFT2D2, RNF135, TMEM203, EXOSC4, DDX46, LMBRD2, ZNF646, GADD45A, FAM20A,
POMT1, ZNF251, ATG16L1, MGST3, IRS2, DESI2, IER3IP1, AQP9, TCF21, NUMBL, SNX17, DGCR2, TERC, SNORA21, PBRM1, ATG9A, UGT1A9, DTYMK, TMED5, ZKSCAN5, COMMD6, PARK7, RUFY1, PIPOX, UGDH,
GMPPA, PHLPP1, PRKCI, AGPAT3, TRIM33, PROX1, GANAB, RHOD, GTF2H5, ETFRF1, HUWE1, ABHD14B, TPRA1, CNOT4, PABPC4, SCNM1, TIMCC, PLG, PNKD, MBD1, PDCD2L, ELK4, NOTCH1, ZBTB5, ZNF397,
SURF6, FAAP24, FBXL6, CYTH1, ADISSP, KCTD6, UXT, IKZF4, TET3, MRPL32, ARPC1A, ACBD5, CTBS, UTP3, SETMAR, RPL15, KHDRBS1, CCDC47, NDUFB6, RPS27A, LYSMD1, SNORD32A, LRCH3, CCSER2, LIG3,
URAD, CCNJ, SLC25A37, IRF1, MARF1, FLVCR1, ROMO1, CYP26A1, ZKSCAN7, VPS4B, RAB18, SLC48A1, PLOD1, TMCO1, ULK2, SLC26A6, PPP1R13L, RASA2, ALKBH6, RBM4, IGFBP7, GPAT4, ARHGEF7, RNF43, DUSP6,
UTP6, GAS5, TOLLIP, ASB15, C19orf12, HLX, RAD51C, TMPO, CYP7B1, TTC4, QRICH1, SNORD61, ADARB1, PID1, BIRC3, ADGRL4, IRF2BP2, SNORD55, SEC61G, SLC25A51, RPL36AL, ARHGEF17, RFX7, CSGALNACT2, HMOX2,
TRAPPC2, SERPINB6, GAB1, ZCCHC14, DTWD2, GJA4, SF1, NUP107, OTULIN, CTR9, SLC18A1, ASGR1, FGFR1, IL11RA, CRLS1, SLC29A3, ACVR2A, ZC3H10, COA8, RABL6, ABTB2, CSTB, ZFTRAF1, PLEKHO2, TFG,
KYAT3, VPS26A, UBE2N, KLHL22, GADD45G, SMARCD3, PAGR1, TYK2, CALU, RBM15B, FIG4, CCT6B, FKBP2, NRF1, RPL37A, ING3, MYCN, ADPGK, STXBP4, WDFY2, SNX15, SLC16A13, WRNIP1, CDK13, ARFGAP2,
NIT1, HSPB9, CCNYL1, SNRPA, SEC22C, IDO2, ACAP2, FCER1G, NUBP2, RBMX, SNORD87, NCBP3, ZBTB2, ARRB2, DGKD, SGCE, CISD3, MAT1A, ACOT8, CUL5, SPAG9, TAF3, SOX18, JAK1, MOSPD1,
ETV3, CLN8, SLMAP, PEX16, PIK3C2A, SLC31A2, PHF20, CASKIN2, SLC27A5, CATSPER2, SNORA16A, GNL3, C8G, UFL1, PLEKHF1, DENND4A, EGLN3, WBP11, VEGFC, FIS1, PSTPIP2, GARS1, POLR3A, SHROOM2, TSPAN31,
ZNF687, EIF3I, SPTBN4, ING1, GCC2, COPA, ZNF623, HMGN1, RETREG2, GGN, KCTD11, PPP2CA, COPS7A, SVIP, ORC5, PCDH17, CALD1, PKD1, EIF5, ANKRD26, PCNX3, TRAPPC6B, ZNRF2, TTC39C, IZUMO4,
ATG16L2, JARID2, EPB41L5, FBXO32, ST3GAL5, PPAT, MBD5, RPL19, SLC16A7, PSMB3, ARRDC2, BMP2, PITRM1, MRM1, EXO5, H2BC4, TMEM214, CDC42, ODR4, ARMC10, CORO7, C1GALT1, MMS19, PGAM1, FBXO36
